cervix uteri carcinoma in situ
Homo sapiens, Alliance of Genome Resources disease annotations

An uterus carcinoma in situ that is located in the uterine cervix.

Identifier: DOID:8991
Synonyms: carcinoma in situ of cervix; carcinoma in situ of uterine cervix; carcinoma of cervix stage 0; cervical intraepithelial neoplasia; Cervical Intraepithelial Neoplasia, Grade III; cervical intraepithelial neoplasia grade III with severe dysplasia
Parent terms: is a Uterine Cervical Neoplasms; is a uterus carcinoma in situ
Evidence codes: IAGP association of genotype and phenotype; IDA direct assay; IEP expression pattern

Associated genes (48):
- ADAM9 (ADAM metallopeptidase domain 9): marker, IEP PMID:19473694
- BCL2 (BCL2 apoptosis regulator): marker, IEP PMID:18561741
- BRCA1 (BRCA1 DNA repair associated): implicated, IDA PMID:10442317
- CADM1 (cell adhesion molecule 1): marker, IEP PMID:17009984
- CCND1 (cyclin D1): marker, IEP PMID:18301453
- CCNE1 (cyclin E1): marker, IEP PMID:18301453
- CCNG1 (cyclin G1): marker, IEP PMID:16845792
- CD274 (CD274 molecule): marker, IEP PMID:23521696
- CD46 (CD46 molecule): marker, IEP PMID:9358772
- CDH1 (cadherin 1): implicated, IDA PMID:17894941
- CDK4 (cyclin dependent kinase 4): marker, IEP PMID:18301453
- CDKN1A (cyclin dependent kinase inhibitor 1A): marker, IEP PMID:9546362
- CDKN1B (cyclin dependent kinase inhibitor 1B): marker, IEP PMID:18301453
- CDKN2A (cyclin dependent kinase inhibitor 2A): marker, IEP PMID:16406113; IEP PMID:17910346; IEP PMID:17415114 | implicated, IDA PMID:16778587
- CDKN2B (cyclin dependent kinase inhibitor 2B): marker, IEP PMID:17632454
- CSF1R (colony stimulating factor 1 receptor): marker, IEP PMID:18565574
- CTNNA1 (catenin alpha 1): marker, IEP PMID:11161853
- DLG1 (discs large MAGUK scaffold protein 1): marker, IEP PMID:15221964
- FASLG (Fas ligand): marker, IEP PMID:17433060
- HDAC1 (histone deacetylase 1): marker, IEP PMID:19147762
- HDAC2 (histone deacetylase 2): marker, IEP PMID:19147762
- HDAC6 (histone deacetylase 6): marker, IEP PMID:19147762
- HLA-DRB1 (major histocompatibility complex, class II, DR beta 1): implicated, IAGP PMID:18351579; IAGP PMID:10073700; IAGP PMID:15458897
- IGFBP3 (insulin like growth factor binding protein 3): marker, IEP PMID:17709267; IEP PMID:14675666
- IL1B (interleukin 1 beta): implicated, IAGP PMID:25893807
- MGP (matrix Gla protein): marker, IEP PMID:17960611
- MIR21 (microRNA 21): marker, IEP PMID:26010154
- MLH1 (mutL homolog 1): marker, IEP PMID:15807307
- MMP2 (matrix metallopeptidase 2): marker, IEP PMID:16619570
- MSH2 (mutS homolog 2): marker, IEP PMID:15807307
- PDCD1 (programmed cell death 1): marker, IEP PMID:23521696
- PHB1 (prohibitin 1): marker, IEP PMID:16426920
- PTEN (phosphatase and tensin homolog): marker, IEP PMID:17672936
- PTGS2 (prostaglandin-endoperoxide synthase 2): marker, IEP PMID:18565574
- RB1 (RB transcriptional corepressor 1): marker, IEP PMID:18234283
- RELA (RELA proto-oncogene, NF-kB subunit): marker, IEP PMID:16850495
- SKP2 (S-phase kinase associated protein 2): marker, IEP PMID:19094580
- SRSF1 (serine and arginine rich splicing factor 1): marker, IEP PMID:19718710
- STAT3 (signal transducer and activator of transcription 3): marker, IEP PMID:17110342; IEP PMID:16005944
- TERC (telomerase RNA component): implicated, IAGP PMID:15793301
- TERT (telomerase reverse transcriptase): marker, IEP PMID:17644806
- THRB (thyroid hormone receptor beta): implicated, IAGP PMID:11483913
- TLR9 (toll like receptor 9): marker, IEP PMID:17440926
- TOP2A (DNA topoisomerase II alpha): marker, IEP PMID:19051821
- TP63 (tumor protein p63): marker, IEP PMID:16804722
- TP73 (tumor protein p73): marker, IEP PMID:11870517
- VEGFA (vascular endothelial growth factor A): marker, IEP PMID:19723043
- XIAP (X-linked inhibitor of apoptosis): marker, IEP PMID:18325467
